Phenotype: resistance to chemicals: increased (propiconazole)
Species: Saccharomyces cerevisiae S288C
Database: Saccharomyces Genome Database phenotype annotations
Parent terms: is a resistance to chemicals: increased

Genes whose perturbation gives this phenotype (70):
- ACB1 (long-chain fatty acid transporter ACB1): null, homozygous diploid, competitive growth, resistant at the IC50 concentration of propiconazole relative to wt PMID:32919014
- BEM4 (Bem4p): null, homozygous diploid, competitive growth, resistant at the IC50 concentration of propiconazole relative to wt PMID:32919014
- CCW12 (Ccw12p): null, homozygous diploid, competitive growth, resistant at the IC10 concentration of propiconazole relative to wt PMID:32919014
- CGI121 (Cgi121p): null, homozygous diploid, competitive growth, resistant at the IC50 concentration of propiconazole relative to wt PMID:32919014
- CHS3 (chitin synthase CHS3): null, homozygous diploid, competitive growth, resistant at the IC20 concentration of propiconazole relative to wt PMID:32919014
- CKA2 (casein kinase 2 catalytic subunit CKA2): null, homozygous diploid, competitive growth, resistant at the IC50 concentration of propiconazole relative to wt PMID:32919014
- ELO2 (fatty acid elongase ELO2): null, homozygous diploid, competitive growth, resistant at the IC50 concentration of propiconazole relative to wt PMID:32919014
- FET3 (ferroxidase FET3): null, homozygous diploid, competitive growth, resistant at the IC50 concentration of propiconazole relative to wt PMID:32919014
- FSF1 (Fsf1p): null, homozygous diploid, competitive growth, resistant at the IC50 concentration of propiconazole relative to wt PMID:32919014
- FTR1 (high-affinity iron permease FTR1): null, homozygous diploid, competitive growth, resistant at the IC50 concentration of propiconazole relative to wt PMID:32919014
- FUM1 (fumarase FUM1): null, homozygous diploid, competitive growth, resistant at the IC50 concentration of propiconazole relative to wt PMID:32919014
- FYV1 (Dubious open reading frame; unlikely to encode a functional protein, based on available experimental and comparative sequence data; not conserved in closely related Saccharomyces species; mutation decreases survival upon exposure to K1 killer toxin): null, homozygous diploid, competitive growth, resistant at the IC50 concentration of propiconazole relative to wt PMID:32919014
- FYV7 (Fyv7p): null, homozygous diploid, competitive growth, resistant at the IC50 concentration of propiconazole relative to wt PMID:32919014
- GAG1 (Gag1p): null, homozygous diploid, competitive growth, resistant at the IC50 concentration of propiconazole relative to wt PMID:32919014
- GEF1 (Gef1p): null, homozygous diploid, competitive growth, resistant at the IC50 concentration of propiconazole relative to wt PMID:32919014
- GPP1 (glycerol-1-phosphatase GPP1): null, homozygous diploid, competitive growth, resistant at the IC50 concentration of propiconazole relative to wt PMID:32919014
- HCR1 (translation initiation factor eIF3 core subunit j): null, homozygous diploid, competitive growth, resistant at the IC50 concentration of propiconazole relative to wt PMID:32919014
- HGH1 (Hgh1p): null, homozygous diploid, competitive growth, resistant at the IC20 concentration of propiconazole relative to wt PMID:32919014
- HPM1 (protein-histidine N-methyltransferase): null, homozygous diploid, competitive growth, resistant at the IC50 concentration of propiconazole relative to wt PMID:32919014
- ITR1 (myo-inositol transporter ITR1): null, homozygous diploid, competitive growth, resistant at the IC50 concentration of propiconazole relative to wt PMID:32919014
- KAP120 (karyopherin KAP120): null, homozygous diploid, competitive growth, resistant at the IC50 concentration of propiconazole relative to wt PMID:32919014
- LCL1 (Lcl1p): null, homozygous diploid, competitive growth, resistant at the IC50 concentration of propiconazole relative to wt PMID:32919014
- LOC1 (Loc1p): null, homozygous diploid, competitive growth, resistant at the IC50 concentration of propiconazole relative to wt PMID:32919014
- MDM20 (Mdm20p): null, homozygous diploid, competitive growth, resistant at the IC50 concentration of propiconazole relative to wt PMID:32919014
- MSO1 (Mso1p): null, homozygous diploid, competitive growth, resistant at the IC50 concentration of propiconazole relative to wt PMID:32919014
- MYG1 (Myg1p): null, homozygous diploid, competitive growth, resistant at the IC50 concentration of propiconazole relative to wt PMID:32919014
- NOP12 (rRNA-processing protein NOP12): null, homozygous diploid, competitive growth, resistant at the IC50 concentration of propiconazole relative to wt PMID:32919014
- OPI11 (Dubious open reading frame; unlikely to encode a functional protein, based on available experimental and comparative sequence data; largely overlaps verified gene RPL43A/YPR043W; deletion confers sensitivity to GSAO): null, homozygous diploid, competitive growth, resistant at the IC10 concentration of propiconazole relative to wt PMID:32919014; null, homozygous diploid, competitive growth, resistant at the IC50 concentration of propiconazole relative to wt PMID:32919014
- PHO80 (Pho80p): null, homozygous diploid, competitive growth, resistant at the IC50 concentration of propiconazole relative to wt PMID:32919014
- RCI37 (Rci37p): null, homozygous diploid, competitive growth, resistant at the IC50 concentration of propiconazole relative to wt PMID:32919014
- ROX1 (Rox1p): null, homozygous diploid, competitive growth, resistant at the IC10 concentration of propiconazole relative to wt PMID:32919014
- RPL14A (60S ribosomal protein eL14 RPL14A): null, homozygous diploid, competitive growth, resistant at the IC20 concentration of propiconazole relative to wt PMID:32919014
- RPL17B (60S ribosomal protein uL22 RPL17B): null, homozygous diploid, competitive growth, resistant at the IC50 concentration of propiconazole relative to wt PMID:32919014
- RPL24A (60S ribosomal protein eL24 RPL24A): null, homozygous diploid, competitive growth, resistant at the IC50 concentration of propiconazole relative to wt PMID:32919014
- RPL43A (60S ribosomal protein eL43 RPL43A): null, homozygous diploid, competitive growth, resistant at the IC10 concentration of propiconazole relative to wt PMID:32919014; null, homozygous diploid, competitive growth, resistant at the IC50 concentration of propiconazole relative to wt PMID:32919014
- RPS0A (40S ribosomal protein uS2 RPS0A): null, homozygous diploid, competitive growth, resistant at the IC50 concentration of propiconazole relative to wt PMID:32919014
- RPS17B (40S ribosomal protein eS17 RPS17B): null, homozygous diploid, competitive growth, resistant at the IC50 concentration of propiconazole relative to wt PMID:32919014
- RPS18A (40S ribosomal protein uS13 RPS18A): null, homozygous diploid, competitive growth, resistant at the IC50 concentration of propiconazole relative to wt PMID:32919014
- RPS4B (40S ribosomal protein eS4 RPS4B): null, homozygous diploid, competitive growth, resistant at the IC50 concentration of propiconazole relative to wt PMID:32919014
- RPS6B (40S ribosomal protein eS6 RPS6B): null, homozygous diploid, competitive growth, resistant at the IC20 concentration of propiconazole relative to wt PMID:32919014
- RSA1 (Rsa1p): null, homozygous diploid, competitive growth, resistant at the IC50 concentration of propiconazole relative to wt PMID:32919014
- RTG1 (Rtg1p): null, homozygous diploid, competitive growth, resistant at the IC50 concentration of propiconazole relative to wt PMID:32919014
- RTG3 (Rtg3p): null, homozygous diploid, competitive growth, resistant at the IC50 concentration of propiconazole relative to wt PMID:32919014
- SCD6 (Scd6p): null, homozygous diploid, competitive growth, resistant at the IC50 concentration of propiconazole relative to wt PMID:32919014
- SHM2 (glycine hydroxymethyltransferase SHM2): null, homozygous diploid, competitive growth, resistant at the IC50 concentration of propiconazole relative to wt PMID:32919014
- SRP40 (Srp40p): null, homozygous diploid, competitive growth, resistant at the IC50 concentration of propiconazole relative to wt PMID:32919014
- SSM4 (E3 ubiquitin-protein ligase SSM4): null, homozygous diploid, competitive growth, resistant at the IC50 concentration of propiconazole relative to wt PMID:32919014
- TAT2 (aromatic amino acid transmembrane transporter TAT2): null, homozygous diploid, competitive growth, resistant at the IC20 concentration of propiconazole relative to wt PMID:32919014
- TCO89 (Tco89p): null, homozygous diploid, competitive growth, resistant at the IC50 concentration of propiconazole relative to wt PMID:32919014
- THP1 (Thp1p): null, homozygous diploid, competitive growth, resistant at the IC20 concentration of propiconazole relative to wt PMID:32919014
- TOP1 (DNA topoisomerase 1): null, homozygous diploid, competitive growth, resistant at the IC10 concentration of propiconazole relative to wt PMID:32919014
- TUM1 (thiosulfate sulfurtransferase): null, homozygous diploid, competitive growth, resistant at the IC50 concentration of propiconazole relative to wt PMID:32919014
- UBA4 (Uba4p): null, homozygous diploid, competitive growth, resistant at the IC50 concentration of propiconazole relative to wt PMID:32919014
- UBI4 (ubiquitin): null, homozygous diploid, competitive growth, resistant at the IC50 concentration of propiconazole relative to wt PMID:32919014
- UBP14 (ubiquitin-specific protease UBP14): null, homozygous diploid, competitive growth, resistant at the IC50 concentration of propiconazole relative to wt PMID:32919014
- UBP6 (ubiquitin-specific protease UBP6): null, homozygous diploid, competitive growth, resistant at the IC50 concentration of propiconazole relative to wt PMID:32919014
- UFE1 (Ufe1p): null, heterozygous diploid, competitive growth, resistant at the IC50 concentration of propiconazole relative to wt PMID:32919014
- VPS74 (Vps74p): null, homozygous diploid, competitive growth, resistant at the IC50 concentration of propiconazole relative to wt PMID:32919014
- VSB1 (Vsb1p): null, homozygous diploid, competitive growth, resistant at the IC20 concentration of propiconazole relative to wt PMID:32919014
- VTS1 (Vts1p): null, homozygous diploid, competitive growth, resistant at the IC10 concentration of propiconazole relative to wt PMID:32919014
- YAR1 (Yar1p): null, homozygous diploid, competitive growth, resistant at the IC10 concentration of propiconazole relative to wt PMID:32919014; null, homozygous diploid, competitive growth, resistant at the IC50 concentration of propiconazole relative to wt PMID:32919014
- YBL100C: null, homozygous diploid, competitive growth, resistant at the IC50 concentration of propiconazole relative to wt PMID:32919014
- YDR269C: null, homozygous diploid, competitive growth, resistant at the IC20 concentration of propiconazole relative to wt PMID:32919014
- YER137C (uncharacterized protein): null, homozygous diploid, competitive growth, resistant at the IC50 concentration of propiconazole relative to wt PMID:32919014
- YIL001W (uncharacterized protein): null, homozygous diploid, competitive growth, resistant at the IC20 concentration of propiconazole relative to wt PMID:32919014
- YLR402W: null, homozygous diploid, competitive growth, resistant at the IC20 concentration of propiconazole relative to wt PMID:32919014
- YNL226W: null, homozygous diploid, competitive growth, resistant at the IC10 concentration of propiconazole relative to wt PMID:32919014
- YOL050C: null, homozygous diploid, competitive growth, resistant at the IC50 concentration of propiconazole relative to wt PMID:32919014
- YPL102C: null, homozygous diploid, competitive growth, resistant at the IC20 concentration of propiconazole relative to wt PMID:32919014
- YPS7 (putative aspartic endopeptidase): null, homozygous diploid, competitive growth, resistant at the IC50 concentration of propiconazole relative to wt PMID:32919014
